PMC10210466-12964 2023 1126 MOESM2 ESM.xlsx-BAFA1 up-Unnamed 1
Homo sapiens, Enrichr library Rummagene signatures

Study: PMC10210466
Set type: gene sets mined from supplementary tables of open-access papers
Resource: https://rummagene.com/

Labelled up (317):
LAMA3, PTPRF, TFRC, BRI3, LRSAM1, SLC43A2, SHC1, MICA, C1GALT1C1, ACKR3, TIMP2, SLC35F2, GDE1, PI4K2A, GLG1, RAB4B, PPT1, RNF167, DAG1, LAMTOR1, PRNP, LRP6, HGFAC, CXADR, TRAF2,
LRRC8E, LMBRD1, ATP2A2, RDH11, F2RL1, FRRS1, TNK2, ACVR2A, GLIPR1, ERGIC3, CHST14, AXL, RAB18, TMEM248, SLC20A2, IFNAR1, PCNX3, TGFA, GPNMB, TMEM50A, TMED7-TICAM2, SDC4, JAK1, FTH1, APLP2,
SERPINH1, MOSPD2, TBK1, PPIB, ZDHHC21, SNX27, SNX17, PLAUR, TPBG, GRN, STUB1, CTSD, PTTG1IP, RAB9A, EREG, TFG, APOB, ITM2B, ARFRP1, TMEM184B, FGFBP1, ACVR1B, HS6ST2, QSOX2, GOSR1,
NDFIP1, IL13RA1, VAPA, TNFRSF1A, GLT8D1, MGRN1, SGCE, SLC20A1, SPPL2A, LRP8, ITFG1, MPZL3, PRSS8, STAM, DGCR2, CD70, FZD1, KCNK1, PSAP, B4GALT1, AREG, KIDINS220, SFT2D2, SERINC3, TMEM219,
ERGIC1, ATP13A3, TBC1D15, PROCR, MMP14, STEAP3, SERINC1, PRKAR1A, NEK9, SYT1, TMPO, USP8, IL7R, SEMA4B, BMPR1A, HGS, B3GNT5, TMED4, TGOLN2, PLPP2, RETREG2, PLEKHB2, SLC35B2, CRIM1, CANT1,
LGALS8, GABARAPL2, GDF15, PRXL2A, SCAMP3, STARD3NL, WLS, GORASP2, PTPN23, MET, ITCH, MICB, LRP1, LAPTM4B, TNFRSF10A, HSD17B11, NRP1, P2RX4, GINM1, PGRMC1, CALCOCO2, GOLIM4, CDC50A, CAMK2D, GJB5,
DCBLD2, GRB2, TMED9, BCAP31, PTRH2, TINAGL1, ADAM10, GPR107, STING1, PACC1, SLC1A3, BCAM, DAAM1, DKK1, RPN1, NECTIN1, LAMP2, SLC46A1, SLC26A11, SPTLC1, TMEM168, ADIPOR1, B4GALT4, SPRYD7, ACP2,
VPS45, STX6, SLC39A1, MFSD1, ILF3, TNFRSF10C, OCLN, CMIP, SPINT2, SPART, MUC1, FAM3C, TNFRSF21, PCSK9, TMED7, ADAM9, FZD6, SRSF9, ACSL3, RPS5, SLC39A14, NCOA4, FTL, TOM1L2, NETO2,
EFCAB14, STX8, LTBR, MYCBP, VAMP7, ATP2C1, IFNGR1, SIRPA, GPC1, ITM2C, VTI1A, PLD3, MFSD2A, TM9SF2, TMX1, GALNT1, TGFBR2, B3GALT6, ERMP1, GPRC5A, LGALS3BP, DNM1L, SGMS2, IL4R, ECE1,
STX12, ABHD12, TMEM54, HAS3, SEMA4C, VAV3, SPINT1, ERLIN1, RABAC1, TNIP1, CYB5B, TM9SF1, SPNS1, TM9SF4, TMED10, DHCR24, SLC38A2, IGF2R, TNFRSF10B, ANKRD46, APP, SQSTM1, LRRC8A, GALNT3, WBP1L,
GOLGA5, SERPINE1, GOLM2, VTI1B, MGST2, NOTCH2, LDLR, BPNT2, WBP2, CLDN3, SYT8, LRP10, TNFRSF10D, LAMP1, VAMP8, ANTXR1, WDFY1, MFAP3, NPC1, ITPRIPL2, GOLM1, PTPRS, RPS14, TMEM106B, RAB4A,
RNF149, SLCO4A1, FLOT1, PI4K2B, ZDHHC20, ATP6V0A2, SORT1, HS2ST1, CPD, LRRC59, ATRN, FCGRT, LSS, OSMR, LRRC8C, BAG3, WWP2, EMD, KIAA0319L, DIPK2A, SLC6A15, TPD52L2, CAV1, CCAR2, TMEM87A,
SLC61A1, TM9SF3, TMEM59, TSPAN3, GJA1, PLPP3, IL10RB, F2R, SCARB2, TAX1BP1, ATP6V0D1, LRRC8D, SNX3, DDR1, NRSN2, LRP5, FAM234B
